GO term: folate transmembrane transport
Species: Canis lupus familiaris
Database: Gene Ontology annotations
Description: The process in which a folic acid, or one of its derivatives (dihydrofolate, tetrahydrofolate, methylene-tetrahydrofolate or methyl-tetrahydrofolate) is transported across a membrane.
Identifier: GO:0098838
Parent terms: is a folic acid transport; is a vitamin transmembrane transport; is a carboxylic acid transmembrane transport
Child terms with annotated genes: folate import across plasma membrane (1)
Aspect: biological process
Evidence codes: IEA electronic annotation

Genes annotated directly (3):
- ABCC5 (ATP binding cassette subfamily C member 5): involved in, IEA
- SLC19A1 (solute carrier family 19 member 1): involved in, IEA
- SLC46A1 (solute carrier family 46 member 1): involved in, IEA
